Organism: Sus scrofa
Source: Gene Ontology annotations
Aspect: biological process
Evidence codes: IEA electronic annotation

Genes annotated directly (1):
- CFLAR (CASP8 and FADD like apoptosis regulator): involved in, IEA

GO term: negative regulation of myoblast fusion
Any process that stops, prevents or reduces the frequency, rate or extent of myoblast fusion.
Identifier: GO:1901740
Synonyms: down regulation of myoblast fusion; down-regulation of myoblast fusion; downregulation of myoblast fusion
Parent terms: is a negative regulation of syncytium formation by plasma membrane fusion; is a regulation of myoblast fusion
Regulates: negatively regulates myoblast fusion
